Set: SUIT2
Species: Homo sapiens
Database: Harmonizome dataset CCLE Cell Line Gene CNV Profiles
Description: Human pancreatic cancer cell line. (BRENDA Tissue and Enzyme Source Ontology, BTO_0003493)
Set type: cell line
Association: gene-cell line associations by copy number variation of gene across cell lines
Measurement: copy number variation by microarray

High copy number (173):
KNL1, FAM74A4, NLGN4X, RBMS2, BAZ2A, SNORD59A, SNORD59B, ATP5F1B, LRRC37A2, TRIM49, IRF7, NSF, NRG1, RNF122, DUSP26, TTI2, MAK16, POFUT3, SDR9C7, HSD17B6, RDH16, NACA, PTGES3, PRIM1, LOC143666,
PHRF1, PTCHD1-AS, RHOU, DUSP5P1, STK31, ERC2-IT1, OR6C70, OR6C68, OR6C65, OR6C76, OR6C2, CTTNBP2NL, NSFP1, MYO1A, TAC3, ZBTB39, ACKR5, STAT6, STAC3, R3HDM2, COXFA4L2, SHMT2, NEMP1, NAB2, OR10P1,
TMT1B, OR6C4, OR2AP1, SLC39A5, DNAJC14, TMEM198B, MMP19, ORMDL2, GDF11, SARNP, RDH5, CD63, CNPY2, LRP1, NXPH4, MIR1228, PA2G4, ZC3H10, RPL41, MYL6, ESYT1, MYL6B, RPS26, SMARCC2, RAB5B,
PMEL, SUOX, IKZF4, CDK2, DGKA, PYM1, CS, COQ10A, IL23A, PAN2, APOF, STAT2, TIMELESS, MIP, SPRYD4, GLS2, LRRC37A, MIR3938, PRB2, ARL17B, ITGA7, BLOC1S1-RDH5, BLOC1S1, NABP2, ANKRD52,
UMODL1, MIR218-1, RBMS3, PRB1, RNF41, OPCML, HSPA12A, E2F6, ERC2, ARL17A, INHBC, DDIT3, MARS1, GLI1, INHBE, ARHGAP9, LINC00570, ROCK2, MBD6, DCTN2, LOC100506844, MIR26A2, CTDSP2, UGT2B28, ERBB3,
TSFM, AVIL, KIF5A, SLIT2, EEF1AKMT3, METTL1, CYP27B1, GLIDR, PIP4K2C, OS9, SLC26A10P, B4GALNT1, ARHGEF25, DTX3, MARCHF9, TSPAN31, CDK4, AGAP2-AS1, AGAP2, LOC100133091, RABL2B, BCAS1, CAPN14, GALNT14, RPL23AP82,
ACR, CWF19L2, LRIG3, ARSA, SHANK3, CPT1B, CHKB-CPT1B, NCOA7, CHKB-DT, CHKB, SYCE3, KLHDC7B, MAPK8IP2, MSI2, ZNF695, NOX5, ZNF670-ZNF695, LINC00869, H2BC18, SIRAL2, AHCTF1, RIBC2, SMC1B

Low copy number (617):
COX11, PARD6G-AS1, MMD, TMEM100, CCDC66, KIF2B, LGR5, PCTP, GTF2E2, HLF, STXBP4, LINC02089, ADNP2, ANKFN1, ANKRD46, PARD6G, MACROD2, FAM90A2P, LINC02901, ENAH, TOM1L1, FAM86C2P, ARHGEF12, LOC729732, FAM187B,
HPN, FXYD3, ZNF792, LGI4, SCN1B, FXYD7, GRAMD1A, FXYD1, HPN-AS1, SCGB1B2P, WTIP, SCGB2B2, SLC4A4, DIPK2B, PHF8, TUB, FGF7P3, LOC400685, ZNF599, ZNF181, ZNF302, FXYD5, KCTD15, PDCD2L, UBA2,
GPI, GARRE1, SRGAP3, ATL2, MIR4767, EDA, BRCA2, SLC7A10, LRP3, SCGB2B3P, LINC00904, ZNF30, CEBPA-DT, CEBPA, CEBPG, STRAP, GPATCH1, RHPN2, FAAP24, DUSP21, SHPRH, LSM14A, MIR585, NUDT19, TDRD12,
SLC7A9, RGS9BP, PABPC5, PDCD5, PRKN, WWOX, PPP2R3A, DPY19L3, ZNF507, LOC400684, CHST8, NAALADL2-AS3, LOC440040, LOC100506085, ARID1B, KIR3DL2, LINC03103, LOC100505835, UQCRFS1, LINC00906, PLEKHF1, POP4, C19orf12, PEPD, ANKRD27,
TSHZ3, VSTM2B, TNFRSF19, LAMB3, RAB36, ZNF536, URI1, TGIF2LY, DACH2, MTG1, CEP89, CCSER1, MACROD2-AS1, LOC392196, ZNF705D, NCOR1P1, LOC100134868, MIR663A, MIR663AHG, NAA15, CST7, FAM182B, EPHA6, MIR595, GGTLC1,
PTPRD, CST2, ACSS1, CHGB, CASC15, LOC643406, PROKR2, TMEM230, PCNA, PCNA-AS1, L3MBTL4, CST8, CST13P, CSTL1, NXT1, WDR88, CST4, CST9, CST3, KDM6A, TRMT6, PUDP, FLJ33581, CST1, NANP,
VSX1, NINL, LOC284798, APMAP, ZNF337, ENTPD6, GPCPD1, NKX2-2, LINC01433, SLC23A2, ADRA1D, PRNP, PRNT, PRND, FAM90A10, FAM90A7, QRFPR, BMP2, BTBD3, XRN2, NKX2-4, PAX1, MECR, GZF1, NAPB,
CST11, CD93, LINC00656, ALK, SEL1L2, NDUFAF5, ESF1, CRLS1, LRRN4, MCM8, OR2T34, USP17L7, FAM182A, USP17L2, FAM66D, SHLD1, H2BW1, HAO1, TMX4, GINS1, LINC00658, SNAP25, ANKEF1, LAMP5, ID4,
TMEM200B, LOC100133267, DEFB130A, MIR103B2, MIR103A2, PANK2, SPAG11A, THBD, SSTR4, ISM1-AS1, SNORD119, SNRPB, ZNF343, TGM6, NOP56, SNORD86, SNORD110, SNORD57, SNORD56, SNORA51, MIR1292, C20orf141, CPXM1, TMEM239, PCED1A,
SLC4A11, DDRGK1, FASTKD5, UBOX5, UBOX5-AS1, AVP, OXT, GNRH2, MRPS26, MIR3192, RBBP9, POLR3F, SMIM26, SEC23B, CST9L, GFRA4, TPMT, NHLRC1, CST5, PDYN, ABHD12, RNF144B, PYGB, SMIM13, ERVFRD-1,
CDS2, MKKS, LOC100130357, TBC1D7, SIRT5, NOL7, RANBP9, SRSF4, LINC01432, KIZ, LINC00261, ISM1, LOC284788, PTPRU, CENPB, SPEF1, LZTS3, LOC339593, ITPA, VPS16, DZANK1, LINC00851, SNORD99, SNHG12, SNORA44,
SNORA16A, SNORA61, KAT14, RAB42, ZNF133, PET117, RNU11, JAG1, TAF12, RNF182, TRNAU1AP, SCP2D1, LOC100270804, LINC00652, OPRD1, DEFB4B, RBM24, ADAM33, PCDH11Y, KDM1B, KIF13A, DEK, FAM8A1, NUP153, TASP1,
DEFB4A, MIR548A1, FERMT1, CDC25B, AP5S1, RNF24, ELOVL2, MAK, TMEM14B, FAM110A, SMOX, TMEM170B, OTOR, SNRPB2, FKBP1A, RAD21L1, EPB41, SIRPD, NAA20, TGM3, ATRN, ADISSP, IDH3B, DNAAF9, XKR8,
EBF4, ATP5IF1, YTHDF2, SCARNA1, PPP1R8, RPA2, DNAJC8, THEMIS2, GMEB1, STX12, MGME1, OVOL2, EYA3, MCUR1, CD83, SCP2D1-AS1, SIGLEC1, MED18, LOC100289473, SIRPA, STK35, SESN2, SOX4, SDCBP2-AS1, FKBP1A-SDCBP2,
SDCBP2, NSFL1C, SIRPB2, TMEM14C, MYLIP, MIR4639, GFOD1, SNPH, TMEM74B, PSMF1, INSM1, FOXA2, CRNKL1, SIRPG, RIN2, SNORD17, SNX5, ZNF705B, HSPA12B, MYOM2, LOC100130264, SNAP25-AS1, PTPRA, IFI6, FGR,
PIP5K1P1, BLOC1S5, EEF1E1-BLOC1S5, EEF1E1, SCARNA27, PHACTR4, EDN1, PAK1IP1, MIR5689, LINC00518, TFAP2A, TFAP2A-AS1, SLC52A3, RASSF2, PAK5, GMPR, SLC15A5, C20orf202, BFSP1, DSTN, TMC2, SMPDL3B, MYOM3, PTAFR, FAM76A,
SLX4IP, TCF15, SRXN1, MIR378F, PNRC2, FLRT3, CD164L2, GPR3, IFNLR1, SNORA7A, RPL32, TMEM40, TXNDC5, SLC35B3, HULC, FHIT, NIPAL3, SRRM1, GRHL3, CD24, SYTL1, LOC644961, TMEM222, GCM2, HMGCL,
LYPLA2, GALE, FUCA1, CNR2, RPL21P28, IL22RA1, NRN1, RALGAPA2, BANF2, RRBP1, PCSK2, RCC1, SNHG3, OR52N1, OR52N5, CSNK2A1, LOC100506585, SRSF10, FCN3, MAP3K6, SNRNP48, AHDC1, WASF2, SMAD4, LOC284632,
LRP1B, RCAN3AS, RCAN3, STPG1, CAGE1, RREB1, SSR1, RIOK1, WDTC1, BMP6, RPL11, ID3, ELOA, ELOA-AS1, PITHD1, ADTRP, ANGPT4, ASAP3, FAM50B, FAM217A, CAP2, NRSN2, MIR3691, PPP1R3G, SPTLC3,
SLC9A1, NCAPG2, SYNDIG1, DTD1, SCRT2, LINC01011, TUBB2B, TUBB2A, LOC100507194, NQO2, HTATSF1P2, CAND2, HIVEP1, EIF3IP1, CCNE1, PLCB4, SELENON, MTFR1L, LOC646471, DTNBP1, AUNIP, PAQR7, BPHL, RIPK1, RUNX3,
E2F2, DEFB129, DEFB128, PRP4K, ECI2, DEFB125, TRIB3, RBCK1, DEFB132, ZCCHC3, C20orf96, SOX12, TBC1D20, RPP40, SYF2, RSRP1, LY86, ATP13A2, DSP, IRF4, HUS1B, SERPINB6, SERPINB9, SERPINB9P1, MIR4645,
SDHB, GOLGA6L9, LDLRAP1, RPS17, PADI6, PADI4, TENT5B, TRNP1, MIR3917, STMN1, TRIM63, SLC30A2, SYCP2L, C6orf52, CLIC4, TAS1R2, MIR4695, ALDH4A1, TCEA3, DEFB126, PDIK1L, TEX56P, FAM110D, ZNF593, CNKSR1,
CATSPER4, SH3BGRL3, CEP85, RSPO4, LOC644669, KIF16B, CDYL, CFAP61, LOC100506207, EXTL1, KDF1, NCMAP, PAFAH2, NOS3, KLHDC7A, NBL1, IFFO2, CD52, UBXN11, MBOAT1, ELOVL2-AS1, MACO1, PLA2G2D, EMC1, RNF186,
FAM43B, OTUD3, PLA2G2E, MUL1, CAMK2N1, LINC01141, PLA2G2C, UBXN10, PLA2G2F, VWA5B1, UBR4, MRTO4, LOC100506730, PADI2, MAN1C1, SFN, NUDC, RCC2, PADI3, MIR1976, RPS6KA1, PIGV, ZDHHC18, ACTL8, LRFN5,
HMGN2, MICOS10, NEDD9, MICOS10-NBL1, HTR6, LOC284395, CRYBG2, SLC24A3, PXDC1, GCNT2, HP1BP3, SH2D5, CDA, KIF17, PINK1, AKR7A2, SLC66A1
